Set: GRANULOCYTE
Species: Homo sapiens
Database: Enrichr library ARCHS4 Tissues
Set type: genes most highly and specifically expressed in a cell line or tissue across uniformly processed public RNA-seq samples
Resource: http://amp.pharm.mssm.edu/archs4

Genes (2316):
H2AZP4, NCF1, PELI2, RNF113B, LYVE1, KDM7A, BTNL8, FAM204BP, MARCKSL1P1, ARHGEF40, CSTA, GDF5-AS1, ABCG1, ELF4, LIPK, PSTPIP1, SLC49A4, RELL1, MIA, LILRA4, BNIP3P11, TVP23CP1, IRAK3, WDFY4, TSPAN2,
FRY, B4GALNT2, MYBPC3, RNF149, TMEM164, TGFA, PECAM1, UBALD2, FLT1P1, CD300LD, HMGB1P3, CSGALNACT1, ZDHHC4P1, PLCG2, H2AC20, BTN1A1, NDUFB8P2, SMPD2, ARHGAP24, RPL13P4, CTAGE12P, SP140, ADORA3, PDZD9, KDM6B,
UGT2A3, PDHA1P1, SPATA2P1, ODCP, CD46P1, AOC3, DUX4L50, SEMA4D, NUAK2, SLC6A13, RPL7AP2, POTEH, OR52B3P, GCSHP4, TSNAX-DISC1, TNF, SDR42E2, GUCY2GP, DPPA5P4, LDHAL6A, MYO1H, SLC45A4, LILRB5, CEACAMP3, SCRT2,
CICP27, H2BC17, RGL4, PRSS51, TMEM154, HCRTR1, IGSF5, AVPR2, CYP2F2P, GPR18, TMCO2, RPL23AP18, KCNQ1, CAMP, H1-6, GDPD3, SECTM1, MYO1F, LRRC61, ZNF705A, GUCA1B, TMED11P, PRDM9, CD93, PFKFB4,
KRT18P37, RPL30P2, CR1L, IFIT3, MAP1LC3B2, IFIT1B, YPEL3, ARMC3, PSG6, H4C11, RPL7P18, NLRC4, MEGF6, NIPAL4, GPAT3, MTND3P9, FBXO40, TRPC6, CHST13, PSMD10P1, ELL, SYK, TSSK4, MCL1, RAB44,
PANX2, FUT7, LIPM, UPK3B, LPCAT2, RPL23AP23, DPEP3, INSL3, PLG, TIGD3, SIPA1, TLR8, PTGDR2, SEC14L1, GTF2IP14, GCA, MTCO3P9, SIRPB2, AFG2B, RBBP8P1, METTL21AP1, CPLX4, GBP6, CREB5, CHST7,
MTND2P24, ABCC6P1, GLTPD2, RGS17P1, GIMAP8, ZNF763, CHRNA10, DNASE1L2, NHS, CLEC4A, CICP4, REC114, SMG1P2, ANKRD55, QPCT, FCGR2B, CCNL2P1, ZC3H12A, TSPO2, HNRNPA1P49, OLFM5P, CCDC126, MTND6P18, CSF3R, MTCYBP11,
SLC35G6, SIGLEC18P, PHB1P6, MBOAT4, CFAP92, SHLD2P2, DRD3, DHRS9, MAP3K3, FCF1P5, LYSMD2, MPZL2, FAM8A1, CYP2D8P, SOCS3, MTCO3P11, LRFN1, TYMP, ANKRD20A19P, FLI1, FRAT2, BCL2A1, RNF152P1, TSSK6, FAM170B,
RPL35AP26, F12, OR52B2, LIPN, SLC22A13, NOTCH1, TPT1P10, RNASE6, USF1P1, LYPD8, SAMSN1, PTCH2, NUP210L, PLIN4, RAB43P1, FBRS, GBGT1, TOX4P1, NPM1P26, PTPN22, PCNPP1, VSTM1, ARRB2, TRPV5, MARK2P17,
SDCBPP1, ZCWPW1, DUS2, HRH4, SAMD13, EIF2S2P5, RNASE2, RPS3AP32, GLYCTK, ACRBP, COX5BP7, NAMPTP1, ERV3-1, OR10V2P, ZNF415P1, CNTF, DEFA1, LCP2, CCNJP2, ALOX12P1, SNX10, IRF5P1, KY, CBX5P1, COL17A1,
GBP1, IL5RA, HMGN2P41, TTC9, KIAA0040, RHOXF1P1, SAPCD2P3, HSPE1P13, RARA, FAM177B, IGLVI-63, BORCS6, RYKP1, HNRNPA1P24, TESK2, RPS29P22, ESR1, PGGHG, IDO1, AK4P4, ASPRV1, STX11, DYSF, DDX53, CXCR4,
CYP2A7, KLRC1, SPATA2L, RASSF3, SLC25A1P1, BMP10, MTCYBP23, CARD16, DGKQ, OPRM1, NIP7P3, CRIPTOP6, HSPE1P18, OR2B11, PIK3AP1, NDUFB4P10, H2BC5, IMPG2, LGR6, CMTM2, RS1, FCGR3A, HMGN1P3, CHMP4BP1, RBMS1P1,
SOD1P1, ZNF487, MRPS10P1, TUBB4BP2, DNM1P47, YWHABP2, CDC14A, SLFN12, SPI1, FAM86C2P, MYL6BP1, ALPK3, PF4V1, RBBP4P2, RASGRP4, GPR34, FRMD7, PRELID3BP6, PROC, TTLL2, MTND5P2, FOXO4, NT5DC4, BTLA, EFHC2,
PRKAG3, SPINK7, PLEKHO2, ADAMTSL4, GPR27, TRANK1, CD200R1, APAF1, ZNF699, PGAM1P2, POU1F1, ACSM6, HLA-W, CHIT1, BEST1, JAK2, EVI2A, TSPEAR, GPR79P, C4BPA, H2BC21, SPAG1, SLC11A1, OGFOD1P1, SDHDP6,
ADAMTS7P3, HNRNPABP1, CBLN2, PHB1P9, MRPL53P1, HMGN1P8, ATP1B1P1, CATSPERH, KCNS1, MPZ, HAL, RPL7L1P3, GP1BA, CYP2A6, BCAS2P1, FDX1P1, ZDHHC19, WASHC2FP, FDPSP7, GABRR2, FCF1P1, DNAJB13, ENTPD1, PPEF2, HSPE1P11,
RPL10AP1, KRT23, STARD5, CD14, TMEM234, SFN, GGN, GOLGA5P1, MYLIP, ICAM3, SEPTIN14P19, NAP1L4P1, OR5BK1P, KRT18P1, UGT2B28, APOBEC3A, DPRXP2, PADI2, TYROBP, TREML2, ACSM1, VN1R83P, BNIP3P16, TERB2, ERMN,
ALPL, LECT2, KRT17P7, PLGLB2, WFIKKN1, ARHGAP19-SLIT1, SYNJ1, KIAA0319, RPS23P9, TAS2R62P, FSCN3, RSAD2, NHERF4, NUDT16L2P, OTULINL, SELP, DPRXP4, ZPR1P1, DUTP7, SYCP2, KCNE1, RGR, OR2C3, KLRF1, DAOA,
HCAR3, ITGB7, CD300LF, GGT1, GAB2, SPATC1, CD302, HS1BP3, CEACAM21, RPS17P13, ARG1, PRRG4, POLHP1, CCNG1P1, RNF19B, IFNL1, BMAL1, THBD, RPL12P27, ELOCP19, CPPED1, DAPP1, SLC31A2, GRIK1, DUSP1,
TAF9BP2, LILRB3, HMGB1P7, SNRPEP9, WFDC3, XPO6, PAIP1P1, SH2B2, CEBPA, KRT13, SNRK, CACYBPP1, ACTG1P3, SPATA32, CDKN2D, RBM17P3, BBC3, LINGO3, PRAC1, MTND4P22, HPD, LGALS9C, GPR87, KIF27, ARL9,
OR52B4, DRC1, MFSD6L, DOCK2, ARAP1, CMTM1, RPS29P12, H2BC19P, KCTD9P1, NDUFAB1P1, SETP9, DRC12, SLC16A3, NRSN1, PTGER4P2, CIMAP1A, LY96, TM6SF1, RBM47, HMGN2P38, CLPS, MTND4LP7, DSTNP1, ZNF552, MTND4P14,
CLCN4, PXT1, MED28P1, N4BP1, SSH3, AKNA, EGLN1, RPS3P2, LHX4, TREM1, OR12D3, KLKP1, ITGB2, LOC102723475, SRGN, AGO4, CYTH4, KDM1B, SLC25A6P3, RNF32, ZNF185, KCNK7, MMP8, POU5F1P4, ANKRD61,
XKR3, KCTD4, SELPLG, MXD3, KRT18P4, ALOX5, BLZF2P, RPL21P109, TICAM2, ATP5MC2P3, KIAA0825, CXCR1, ZNF746, SLCO4C1, LILRA5, CCN3, COL9A2, TNFRSF8, SEC63P1, MAP3K8, TEC, ALOX12, UNC13D, GPR160, MTCO3P43,
RPL12P44, C1DP5, FGL2, NIP7P2, EEPD1, BIK, FCER1G, POC1B-GALNT4, FCGR2A, DRC7, IMPDH1, CES3, PIK3C2G, RPL23AP72, MTND1P11, SBNO2, BEST2, DCAF15, AGAP7P, OTX1, HNRNPA3P2, CDK2AP2P2, LMTK1, FCN1, ZBED10P,
PTGER4, PRMT1P1, OR7E100P, CLEC4E, IGHEP2, RASSF5, ST3GAL4, DDX10P1, RAB11FIP1P1, NCAPGP1, TET3, SH2D6, LRRC18, BAIAP3, LINC01347, FAM53B, EPOR, ABCA13, PNMA6A, DNAI7, ARPC3P1, MTCO2P5, SPATA45, LDHAP2, HMGN2P35,
OLIG2, FTH1P1, YBX2P1, PLET1, IFNK, DDX18P5, MAGOH3P, ADAMTS7P1, TNFSF8, LILRP1, LRRC55, OFCC1, CLEC18C, BMP6, TRIB1, ZSCAN16, KIF21B, H2BC10, CRYZP1, SASH3, VSIR, UBE2Q2P9, RIMKLBP2, SSH2, MME,
GTF2IP9, IMPDH1P10, CACNA2D4, PGAM1P11, PLGLA, CICP14, KRT8P42, SH2D3C, DENND1C, PRADC1P1, EVI2B, PLCB2, FAM91A3P, MTCO3P17, ITGAX, HIGD1AP16, GAPDHP39, OR10AD1, TNFRSF14, GLI1, GHRL, CLEC18A, RPS16P5, CSF2RB, GAPDHP14,
UBE2D1, ANXA9, EGR3, GNAT2, LARP1P1, MIX23P3, H2AC9P, OR10AA1P, FAS, MRPS10P2, KCNRG, CXCL1, LIPJ, GCNT1P3, SPDYE4, NUTM2B, IL27, SVIL2P, RPL7AP65, EFCAB8, DUSP13B, MTND4P26, CMPK2, CCNB2P1, C3orf86P,
DEFA4, TUBB1, RPL39P26, LFNG, ENTPD2, TBKBP1, RPS10P16, VNN2, NCF2, RPL34P22, INHBB, TULP2, GK, HMGB3P14, MRGPRE, RPL23AP34, ARMC2, PIP5K1B, MEGF9, ITPRIP, SAMTOR, ARHGAP9, NBEAL2, RBM44, DPEP2,
NEFLP1, GAPDHP42, TAS2R60, YES1P1, ARHGAP27, CTXN2, H2BP1, RLBP1, FABP2, TRGJP2, KLHL11, PPIAP9, CLRN1, FFAR3, PIGFP2, ZNF646, HSPA1L, KRT8P43, OR52K3P, STK17B, PGM5, MROH6, TMEM121B, CD101, SLC6A6P1,
CTBS, PEX11G, TNFRSF10C, TCIRG1, CELA2B, LILRB2, DYNLT3P2, CLEC2B, ZBTB34, LRRC38, RIPK3, DDX18P1, BRI3BPP1, PRAM1, CEBPB, CASP8, RGPD2, PSG3, PTP4A3, ZEB2P1, TP53TG5, RLIMP1, PPL, RNF103-CHMP3, MROH5,
MTATP6P26, TLR10, KCNH3, TRIM62, ZBTB47, MCEMP1, RPL30P7, CLEC12B, MTND5P24, CRISPLD2, H4C16, TNFSF14, MOXD2P, ATP5MC1P3, RPL36AP15, KRT40, MGAM2, NCF4, ADAP1, HACD4, RAP1AP, MEGF11, CNGA4, CCIN, FPR2,
SETP11, PPP1R3D, SELENOV, PTPRC, GPSM3, DISC1, FAM238B, SLC6A20, CEACAM3, OR10Y1P, RPL31P52, AMPD2, SPRY3, TUBA4B, RIGI, OR6R2P, DCST1, OR6N1, RPL23AP47, GRAMD1C, CLEC18B, NUTM2G, P2RX1, RPS12P27, COX5BP3,
EID3, CCDC146, NODAL, MPEG1, PRDX2P3, ADGRE1, VDAC1P11, DUX4, SOWAHD, FAM157A, NBPF2P, SLC2A3P2, ITGAD, KRT18P57, CHRNA2, ARHGAP19, HAS1, COX6B1P5, TRAV33, KCNG2, DOCK5, RASSF2, ADGRE3, ATG16L2, PTGES3P1,
FNTAP2, LIMK2, IL3, ZNF222, LMNB1, PLLP, HAAO, RPSAP22, H3C14, NDUFB4P6, WAS, CD53, PPP1R3B, NOXRED1, NOD2, BRWD3, GRK6, SMTNL1, MTND5P28, MED26, ADCY10P1, SNRPCP4, VN1R80P, SMIM35, MPZL3,
CNTNAP3B, GPR132, ZNF407, CCDC71L, IL13RA1, OASL, ARGFX, RPS2P45, IFNW1, NAMPT, TECRL, TOX2, CST7, SDR42E1P5, H2AC19, SNX18, CASP1P2, PELI1, YBX1P4, GATA1, HMGN1P7, SMAP2, IKZF1, DYDC2, PPIAP20,
RAB19, STX3, NLRP9, KNOP1P2, CCNJL, NRBF2P5, IL9R, BTBD10P2, ZNF90P1, IL10RA, YBX1P3, RPS12P20, LTB, RELB, MAP3K1, VN1R42P, IRAG2, HCLS1, HMGB3P21, IGBP1P1, H3C13, TUT7, GOLGA8K, RNY4P13, DCAF8L2,
FNDC3CP, MTND2P26, NCF1B, TREML3P, CEBPE, KCNJ1, HSBP1P1, IQCF1, DNAH1, ZBTB7B, ECHDC3, TAS2R41, KRT8P12, TAS2R40, EIF4EP1, LY6G6C, HCG4P5, TEX35, SIGLEC14, FCGR1BP, ERVFRD-1, TAS2R39, PPP1R8P1, CR1, KRT18P34,
NDUFB4P8, IL1RAP, RAP1GAP2, USP32P3, SAMD9, SLC8A1, OR52I2, TREML5P, SEPTIN14P8, PRDX3P1, MGAM, MEFV, P2RY13, BORCS8-MEF2B, OSGIN2, RPL35AP30, CD300LB, LILRA2, VAV3, NHSL2, TCN1, TECPR2, CYP2D7, CEACAM6, HCK,
FCRL1, FES, SUMO2P8, IL4R, CFAP58, ERP27, AURKAP1, FAM209A, CXCR2, TDRD7, TSSK1A, RPL7P57, USP6, TRPV6, PLPPR2, DOK3, GBP2, GIMAP4, RGS14, S100A8, DEF6, ALG1L13P, OGFRL1, SLC25A37, ADGRG3,
SMG1P6, LRRC4, DTX2P1, RPS20P31, SPINK8, SLC49A3, FRAT1, PLEK, DPY19L1P1, CRISP3, SCML4, F2RL1, ANTXRL, G0S2, FAM20A, EDDM3CP, OR56B4, CFLAR, MMP24, CCDC73, IL16, TPM4P1, TNFRSF1B, H2AC13, DBIP2,
R3HDM4, MAP3K5, IL9RP3, BPIFA4P, CLEC7A, TSEN15P2, SEMA4A, NDUFA3P2, ART2P, SIGLEC17P, ZDHHC18, AK3P3, H2AB1, ZBTB48, CHRM5, PRDM8, C5AR2, CAPN8, NAA11, SPATA1, IL17RA, GRIN3A, DOK2, CDCA4P4, CD177,
RPL21P123, RPL23AP70, SPAG11B, UNC5A, PDSS1P1, VDR, MBOAT1, SLC25A14P1, PPM1M, RILP, SMIM9, CCL3L3, NTNG2, WFDC11, PPP3R2, EHBP1L1, CYBB, CORO1A, PP2D1, SLC2A9, CLEC12A, NFIL3, TYRO3P, HTR3B, RPL21P44,
RCBTB2, CD177P1, ALDH1A2, PRSS58, CYCSP52, KRT18P7, SLC10A1, TMEM132D, BATF2, ART1, IPCEF1, ARHGAP26, RPL12P32, RCVRN, ZNF736P9Y, PGLYRP4, ST8SIA4, KLF7P1, NONOP2, COL18A1, ASB9P1, H3C15, HBA1, SNRPGP12, RPS14P4,
H2AC7, UBTD1, HHIPL1, SIRPB3P, ZNF182, ORM1, PPIAP29, ADGB, OSBPL11, RESF1, PRR25, SIPA1L2, IL17REL, DSCR8, DNAJC19P5, M1AP, ZBP1, CD48, FTH1P25, ASB7, CSF2RBP1, SEPTIN7P6, KRT8P46, SEPTIN7P8, IQSEC1,
TPMTP2, RORC, MRPL57P3, HMGN1P28, ZNF804A, NINJ2, CD300A, LSMEM1, CYP27A1, DPPA2P1, TMCC3, SH3RF3, TFEB, BMX, CCR3, UNC119, LIN7A, COL9A3, CAPNS2, HORMAD1, RANP3, ZNF267, ADGRE2, C3AR1, AACSP1,
ZNF831, LTB4R2, CX3CR1, HMGN1P2, CD274, MINDY1, BEGAIN, SSXP10, CCR1, LCN2, CDC42P1, TSPAN16, HK3, PMS2P11, MTND2P40, SIGLEC22P, PLB1, RIN3, SIRPA, C1QTNF7, ZNF324, LILRA1, RCBTB2P1, CTAG1A, DDX11L1,
KRR1P1, ADRB2, TNFAIP2, PATL2, ARPC4-TTLL3, ATP8A2P2, TPRKBP2, PLAAT5, PHB1P5, CACNA1E, ANKRD22, ST20-MTHFS, A3GALT2, TLR2, PSMD8P1, BCL3, GLULP5, FAM27B, MYBPH, ELANE, RCN3, TATDN2P2, CEACAM8, VNN3P, HSPA8P15,
RPEP3, SNRPGP4, SLC6A12, UPK3BP1, IGSF23, CYP26C1, TRERF1, STMN1P1, PDK3, SLC22A1, KLF17P1, PPCDC, TLR9, CCDC83, CFAP45, NDUFAF4P4, NLRX1, VAV1, DCAF4L1, RPL4P6, VCPKMT, RPL23AP51, SYT2, CPQ, ACP3,
SEC13P1, GAB3, NPM1P17, CBX3P2, SYF2P2, RGS18, GLT1D1, ST6GALNAC2, H2BC20P, SOS2, MUC5B, ARRDC5, FRG1KP, GALNT3, SLC22A15, FAM169BP, TMEM92, ISG20, BAGE2, CD99P1, IL1R2, ZNF658B, B3GALT4, GLYAT, CASP5,
HNRNPMP1, BPIFA3, SEMA4B, RNF169, GPR61, HMGB3P9, FCGR3B, PRELID3BP7, MTCO2P27, C5AR1, PIK3R5, PABPC1P11, ZNF81, FOLR3, HLX, TBXAS1, MNDA, MTND3P10, ROPN1L, RASGRP2, RPS23P10, MTND4P19, SDR16C6P, H2AZP6, PHOSPHO1,
MARK2P8, NKAPL, RPS18P1, THEMIS2, ZNF467, TMEM81, CCRL2, MASP2, CLEC9A, CHCHD4P5, SH3BP1, DNAJC25-GNG10, ATP5PDP4, AGER, KRT18P5, CFAP100, PPP1R2P6, SLC25A47, CA15P2, CALM2P2, MTCO3P5, DCST2, KARS1P3, RPL5P7, GPBAR1,
SCARF1, ZBED6, SLC26A8, GTF2IP20, QTGAL, KLHL2, MGAT4EP, MT1XP1, KRT18P31, RPS2P44, LRRC25, SLC16A5, LSM3P2, EIF4BP9, ADGRE5, DCHS2, PAICSP1, TBC1D2, REPS2, FBXO39, PRDM6, MFSD1P1, MAP2K4P1, VASP, SWT1,
FCHO1, GPR162, BTNL3, GTF3AP1, TENM1, KLK4, AADACL3, RPL34P21, PLEKHG6, PPP1R26P1, TCP11L2, USP8P1, CFAP144P1, SUGT1P2, RIMBP3C, S100A12, HMGB1P9, ZRSR2P1, ST6GALNAC4P1, PTP4A1P3, SAMD9L, GGNBP1, RPL13AP6, ZCCHC2, CCDC13,
TRGC2, ALX3, PRKCB, EXOC3L1, MRPL57P8, RNF144B, MTCO1P27, PPP1R1AP1, LYST, TBC1D29P, ARHGAP25, ELOCP31, GOLGA2P4, LTB4R, IGSF6, RPS29P20, XKR8, FANCD2OS, BIN2, RTEL1P1, CHMP1B2P, S100A9, BTBD6P1, BNIP3P25, HERC5,
ANKUB1, TPM3P7, ADGRF5P1, LILRA3, SOCS5P4, DNAH17, GPR68, CYP4F10P, CRYBA1, ANKRD44, ZAR1L, IL18RAP, HMGB1P14, HMGN1P15, TCF3P1, EEF1DP7, OLFM4, GAPT, ABCC2, KRT26, FRG2B, PRPH2, FAM185A, H2AZP1, SLC5A9,
OR8B5P, MRPS33P2, AANAT, TATDN2P1, RPL7P17, CEACAM4, HELZ2, MLNR, RIMBP3B, KRTAP10-2, CA4, PRR5L, TMIGD3, AIG1P1, RPL23AP50, H1-7, KRT18P63, PRDM1, H2BC12, KRT8P24, ABCA7, IGF2R, CBX4, OR52I1, RGPD1,
MTATP6P11, MTCYBP14, RBKS, PIP4P2, SSX7, TMEM170B, CCDC148, CLXN, TMEM14EP, MCTP2, MICOS10P2, RHOXF1P2, CLC, USP35, NCR3, MRPL42P2, CCDC88B, APOBR, HNRNPA3P15, RPL39P18, KLHL2P1, ITM2BP1, TNFSF10, NRBF2, TAGLN2P1,
GNMT, TAS2R38, CTRL, HSH2D, RELT, SLC22A14, AMDHD2, ADCY10, PLK3, ZBTB18, CTSS, RAB37, FAM185BP, C9orf72, NPM1P29, ANXA3, SULF2, MORF4L1P4, CICP6, IL17C, RPL9P33, SAMD11P1, ARF1P2, PIGHP1, SIGLEC16,
LHFPL5, FYB1, ARL11, HCAR2, ARAP3, DGAT2, METTL15P1, PIK3CG, SERPINC1, NME9, TATDN1P1, RPSAP16, ALPK1, PRR7, PHF24, RHOXF1P3, PTAFR, OR52W1, RPL23AP92, CFL1P1, PDPK2P, LOXHD1, CT45A11P, DLEU7, MTND5P14,
TLR6, H2AC21, UBE2V2P4, GJA6P, CD244, SLC10A5P1, LYN, SLC45A2, ANKRD34B, GMIP, GTF3AP2, MAP1LC3BP1, EIF4E3, OSM, MAML3, KCNH7, SLC12A1, OR7E140P, OR7A5, TDRD9, EIF4EBP1P1, FAM209B, BNIP3P24, ARID5A, SH2D4B,
GARIN1A, DGKG, GPR42, MUC21, NRADDP, ZBTB49, PILRA, SNRPGP18, STK40, GAPDHP51, VPS26AP1, APOM, IL18R1, PREX1, SERPINA2, GTF2IP5, STPG2, DPRXP3, HNRNPA1P76, NABP1, DUX4L37, NUDT18, ZNF812P, S100Z, DYNAP,
BNIP3P13, IRF2, GOLGA2P11, PPP1R2P1, VNN1, TRIM25, DMRTC2, UNC93B1, GVINP1, AOAH, FCAR, SNX32, UPF3AP3, RSPH14, ITGAM, SPNS3, PTPRJ, TSSK3, BTF3P12, RPS10P14, RPS12P24, HHEX, GJB7, KLF2, NAT1,
CLEC1A, ZNF319, RPS4XP1, TKTL1, H2BC7, VENTXP6, RPL7P52, POU5F1P5, RPS3AP2, OR52U1P, MTCO3P29, MTCO1P17, CEBPD, SYCP1, MTND3P13, AGTPBP1, MINAR1, IRAG1, ST20, NFAM1, ASF1B, SERPINE3, PTPN6, HSPE1P22, RPS6KA1,
RAB20, DKK4, MTND6P5, ZMYND15, PGPEP1L, OR4A49P, FCGR1CP, KCNE3, FNDC9, TGIF2P1, P2RY14, SPDYE18, MNMIP1, AVIL, VSIG4, RASGEF1A, CHRNG, TRIM34, CIMAP1B, MICD, CTBP2P8, BCAS2P2, PRKCD, PABPN1L, CFL1P5,
C4orf33, HSPE1P27, TMC3, DOCK8, GSG1L, MTCO3P23, SPATA20P1, HMGN2P20, FFAR2, OPRL1, CLEC17A, DPYD, BANF1P1, CIB3, BSND, TAS1R3, GPCPD1, IGFL2, RPL38P3, OMG, PLBD1, GLIPR2, IFIT2, PLSCR2, NPM1P37,
SCOCP1, GPR52, SLC35E1P1, PRSS33, MYO7B, RAB43, OR7A19P, TSHZ3, NUTM2E, RRM2P3, ALOX15, DCDC2B, SNAI3, TMEM185B, CEP19, IL33R, DEFA3, RRN3P2, OR10V3P, CDK4P1, AP5B1, SLC15A4, MTCO1P8, CTDP1, PTTG1P1,
ADGRG5, BST1, RPL7P21, USP15, NPB, MCCD1, ADARB2, PLXNC1, BTK, FLACC1, BNIP3P26, H2BC11, HCG27, FPR1, TIPE2, UBE2D3P3, NCF1C, FAM174A, UBA52P8, SERTAD3, AQP7, OLIG1, RPGRIP1, HNRNPA1P68, WFDC5,
SCLT1, RPL23AP45, TLE3, SLA, CYSLTR2, ENPP7P8, SLC35F4, ATP5F1AP10, RNF39, DCAF13P2, XBP1P1, MIOXP1, GCNT7, FAM27E3, COP1, TAGAP, NATD1, MS4A3, TRMO, ZNF805, CYRIA, P2RY2, SH3BP5L, RPL23AP64, ABTB1,
PNPT1P1, TSPAN32, MPC1L, RAF1P1, RPL23AP66, IL6R, OR2B2, TBC1D3P5, BEAN1, COL10A1, NSUN7, RPSAP75, C6orf163, ZXDC, CBX1P4, NLRP6, IRF7, MLKL, AGGF1P8, WIPF1, NLRC5, ABHD16B, SORL1, TLDC2, WDR74,
RBPMSLP, LONRF3, CENPUP2, CSNK1A1L, HCG4P11, RBM17P1, TMEM252, ASLP1, ZNF641, SIGLEC10, SLC36A1, FCRL6, ZNF597, RSL24D1P6, PBX2P1, DOCK11, KRT8P19, PLGLB1, ABI3, SUMO2P19, TEDDM1, GVQW1, SUCLG2P2, CYP4F3, OR52P2P,
YAP1P1, DNAAF11, CNBD1, RAPSN, WARS1P1, UCP3, UGT2B4, IL1B, GNRH1, ATP6V0CP1, COX6CP14, CNGB3, MX2, TBC1D3B, YWHAQP7, HLA-DOB, CBX1P2, ZNF354B, TMEM88, TAF9BP1, PDE4B, CALML4, JDP2, MCCD1P2, NBPF10,
HMGB1P20, ATF4P2, HBA2, TNFAIP6, FHL3, OR2W6P, SMARCE1P1, COX6B1P3, B3GNT8, ZNF710, SLC6A6, DPRXP1, GUCY2C, APBB1IP, ESR2, CDH23, CXCL6, SETP5, NPL, SLC25A39P1, CPEB2, CASS4, MPP7, FKBPL, MIX23P1,
SAP18P3, PBX2, HVCN1, CC2D2B, ZNRF2, NIBAN1, MTND5P25, CYP4F12, NDUFB5P2, RXFP4, LIPF, METRNL, ASB2, EBAG9P1, SIGLEC5, CNTNAP3, CDH26, PROX2, H2AC15, CYCSP40, KLK2, CAMKK1, PYGL, H4C6, SIGLEC7,
RPL23AP40, PI3, CARD17P, CICP19, HTR5BP, CEP295NL, OR52B5P, EPHB1, PGLYRP1, PDLIM1P4, CFAP119, PIK3R6, HSP90AB4P, RPS10P5, AIM2, FBXL13, DHX34, SERPINA1, FMNL1, SPACA7, NDUFAF4P1, HSPB9, GPR141, RPL26P9, YRDCP1,
ZNF230, ROPN1, CAPN3, PRPS1P2, TTC21A, LSP1, PPP1R9B, DHRS12, KRT8P1, CD1D, LPAR2, RPS15AP16, SSTR4, LCP1, MTCYBP3, HNRNPA1P52, HOXA2, RNASEL, ATP5MFP6, SH3GL1P1, ATP6V0E1P1, TRIM80P, ITPRID1, BICD1P1, CYP2T3P,
GOLGA6L22, SLC18A2, OTUD1, RUFY4, UBE2CP1, RNASE3, CXCL8, FAM151B, SLC25A47P1, TREML4, ENPP7P12, RIMBP3, CLEC4C, PLAC9, MTND5P32, CDA, DUXB, CACNG6, EIF3LP3, LST1, MTND3P12, CCDC17, RPL29P14, LGALS12, DEFA1B,
OR51R1P, ARHGAP15, DEFA8P, PPEF1, ZBTB12BP, CFAP184, H4C2, MTND5P15, STK16, GPR75, TNPO1P1, RPGR, SUMO4, FAM106A, FTOP1, OR8R1P, HMGB3P20, CORO7-PAM16, CDC42EP2, OVCH2, VPS37C, DEFB122, RPS27P16, NFE2, SLC12A6,
TBC1D10C, PKDREJ, GPR65, ORM2, CCDC150P1, POU5F1P3, KRT18P8, MTND4LP13, OXER1, SIGLEC8, WFDC12, ZNF516, PDE6H, HSPE1P28, CPN2, ATP6V1G1P6, TSHB, CHST15, CHST11, NLRP3, RASAL3, WDFY3, P2RY10, RPL18P10, CCDC121,
CLTCL1, PROKR2, TIMM9P1, NLRP12, FBXL9P, ARL13A, NPIPB9, CREBRF, CBLIF, SLC19A1, DDX39BP2, UBE2FP1, INSYN2B, MTND4LP14, TMEM86B, RAD51AP1P1, GTF2IP12, BMS1P17, OR7E59P, ADGRE4P, SPOPL, ERICH6B, PUDPP2, SPTLC1P1, LILRA6,
RPL12P7, CETP, YRDCP2, CHKB-CPT1B, HNRNPH1P1, TMPPE, CFP, SPESP1, PABPC1P3, FAM229A, AGRP, ACSL1, MTATP6P24, ARL4AP2, IFIH1, CDC42P5, MTCO2P11, SMURF2P1, RPL7L1P10, SLC25A2, CENPCP1, S1PR4, PADI4, FCGR2C, MCTP1,
LY75-CD302, CASP1, SLC16A6, SOD2, BLACE, MROH3P, KISS1R, CTF2P, NUTM2HP, ASCL2, IL33, FAM86B3P, AFF2, CA15P1, PARP8, ARHGAP45, LRRK2, LY75, RPS15AP36, TLR5, HSPA7, TEPSIN, RGS19, SLFN14, HMGB3P4,
LRG1, OVCH1, RPS6P16, CNN2P9, FCGR1A, MARK2P6, TMEM140, MMP25, CLDN10, SEBOX, RPS15AP10, AXDND1, ZNF75D, H2BC4, ARGFXP2, PLEKHG3, RNF175, KRT17P5, HEXIM2, TRPM6, CRIPTOP5, ATP8B4, KRT18P61, TRPM5, ALOX5AP,
HSPA6, NECAP1P2, MADCAM1, H1-12P, IFT70B, CHI3L1, AOC2, ZNF438, SLC22A4, SETP17, IDSP1, OOSP1, NADK, TAS1R1, NLRP9P1, ACSS3, CLDN9, PPP4R1L, CYTIP, FGR, COQ10BP2, MTCO2P33, TBC1D3L, IKBKGP1, RPL23AP11,
TIMM9P2, ANPEP, SUMO1P1, SAP25, TLR1, PRSS53, B9D2, TMLHE, ARHGAP30, TLR4, EIF4E2P1, CLEC5A, DRICH1, PARVG, HSD17B1P1, PTH2R, LRRC37A15P, CBX3P3, TNNT3, CICP23, DENND3, ABHD5, EBLN2, RAB11FIP1, PCP2,
PTGS2, BNIP3P40, PIK3CD, RNF166, ATP5PBP1, DNM1P33, SEMG1, OR10AC1, RAB5CP1, ADAM8, TAF13P2, FAM231D, MS4A6E, IRF1, SPRTN, RPL21P121, CYP17A1, SLC9A8, ITGAL, C1RL, TXNDC2, EPB42, EEF1A1P3, CKLF-CMTM1, MEF2B,
SERPINA9, ATOSB, CHRNE, ENDOU, OR52M2P, BACH1, SPDYA, PLCL2, RPL23AP25, CLEC4D, CICP3, HS3ST2, PRSS41, PTTG2, DBIL5P2, TRIM21, ARHGAP4, RUNX2, BCRP8, FOXI1, OSCAR, CPSF4L, SNX20, MARK3P3, CSRNP1,
IFITM5, F5, HTATSF1P2, SLC2A3P4, ADCY4, ARGFXP1, OCM, S100P, FABP6, RPL23AP1, NCR1, SLC13A1, RBM17P2, CYP21A1P, SELL, KRT8P26, TGM3, ANXA2R, SIRPD, AKR1C7P, TACR2, SPECC1L-ADORA2A, DDX60L, NECAB2, CBFA2T3,
SEPTIN14, MTND4P23, FAM106DP, DUTP1, ABHD3, OPLAH, POLR3DP1, GJB6, WDR86, SLC15A3, ETV7, OTUD4P1, GBP5, OR2B6, IFIT1, MTND3P23, PEBP1P3, CD58, ADORA2A, MXD1, GABRR3, KCNJ15, ZNF75BP, CHRNB2, IPMK,
PCED1CP, OR2R1P, ADM, CLEC1B, HBB, NME8, MTCO1P11, CSNK1G2P1, PNPLA1, OR52K2, H4C4, PROK2, PGAM1P6, SIRPB1, CDC42P4, TGFBR2, CNN2P1, SLC2A14, H2BC18, H3C10, STEAP4, MTND6P9, IL1RN, FAM133DP, DFFBP1,
SUCLG2P4, SLC23A1, ST6GALNAC3, RICTOR, TGM4, NDUFA8P1, DUX4L9, RPS4Y2, PIWIL4, ACP7, H2AB3, PTPRE, FAM217A, MSRB1, SMCHD1, SERPINA11, NDUFB4P11, DHX40P1, RPL23AP30, PRAMEF19, TG, LLPHP2, CFD, TREML1, HOXA1,
RBP7, ATG2A, CAP2P1, SLPI, CYP4F2, INKA2, TET2, JUNB, TAC4, CRACDL, LRRC46, TAFA2, MICAL2, ZNF787, HYCC2, MBD6, JAML, DHRS13, RPL7AP10, TMEM91, RWDD4P1, ATG12P2, SIGLEC9, ATF4P1, TMEM71,
MTND4P15, GALNT14, ODAD1, VSIG8, AMZ2P2, RPL27P12, RGS2, EFHD2, REM2, MED6P1, FGD3, DYNLT4, MS4A6A, ZNF586, BPI, ZNF296, H3C1, BCL6, SYTL3, LTF, CYP2T1P, DEDD2, RGSL1, HAUS1P1, PRR13P1,
ADAM20, ZNF137P, HPSE, H2AC6, STX16-NPEPL1, SMPDL3B, PKD1L3, USP32, ISL2, TNNI2, RAD17P2, KRT8P50, MMP9, OR52K1, CIDEB, PPP1R14BP3
